# positive regulation of synaptic vesicle recycling

Organism: Sus scrofa
Source: Gene Ontology annotations
Aspect: biological process
Evidence codes: IBA biological aspect of ancestor; IEA electronic annotation

Any process that activates or increases the frequency, rate or extent of synaptic vesicle recycling.

Genes annotated directly (1):
- PLAA (phospholipase A2 activating protein): involved in, IBA; IEA

Further genes annotated to more specific terms (1):
NLGN1

Identifier: GO:1903423
Synonyms: up regulation of synaptic vesicle recycling; up-regulation of synaptic vesicle recycling; upregulation of synaptic vesicle recycling
Parent terms: is a positive regulation of transport; is a regulation of synaptic vesicle recycling
Regulates: positively regulates synaptic vesicle recycling
Child terms with annotated genes: positive regulation of synaptic vesicle endocytosis (1)
